Organism: Drosophila melanogaster
Source: FlyBase gene groups

Members (2):
- Alg13 (Alg13 UDP-N-acetylglucosaminyltransferase subunit)
- PIG-A (Phosphatidylinositol glycan anchor biosynthesis class A)

Gene group: Unclassified n-acetylglucosaminyltransferases (GLCNACT-U)
Identifier: FBgg0002093
Parent terms: subgroup of N-acetylglucosaminyltransferases (GLCNACT)
